Organism: Caenorhabditis elegans
Source: Alliance of Genome Resources disease annotations
Evidence codes: IEA electronic annotation

Associated genes (35):
- cki-1 (Cyclin-dependent kinase inhibitor 1): marker via orthology, IEA based on Cdkn1b (Rno)
- cyp-13A2 (Putative cytochrome P450 CYP13A2): implicated via orthology, IEA based on Tbxas1 (Rno)
- cyp-13A8 (Putative cytochrome P450 CYP13A8): implicated via orthology, IEA based on Tbxas1 (Rno)
- wrt-7 (Warthog protein 1): marker via orthology, IEA based on SHH (Hsa)
- lrp-1 (Low-density lipoprotein receptor-related protein): marker via orthology, IEA based on Lrp2 (Rno)
- cyp-13A3 (Putative cytochrome P450 CYP13A3): implicated via orthology, IEA based on Tbxas1 (Rno)
- wrt-6 (Warthog protein 6 N-product): marker via orthology, IEA based on SHH (Hsa)
- cyp-13A7 (Putative cytochrome P450 CYP13A7): implicated via orthology, IEA based on Tbxas1 (Rno)
- sto-1 (Band 7 domain-containing protein;Stomatin-1): implicated via orthology, IEA based on Nphs2 (Rno)
- nep-2 (Neprilysin-2): implicated via orthology, IEA based on MME (Hsa)
- K03B8.6 (uncharacterized protein): marker via orthology, IEA based on Mmp9 (Rno)
- rho-1 (Ras-like GTP-binding protein rhoA): implicated via orthology, IEA based on Rhoa (Rno)
- cyp-13A1 (Putative cytochrome P450 CYP13A1): implicated via orthology, IEA based on Tbxas1 (Rno)
- sto-5 (Band 7 domain-containing protein): implicated via orthology, IEA based on Nphs2 (Rno)
- cyp-13B2 (Cytochrome P450): implicated via orthology, IEA based on Tbxas1 (Rno)
- cyp-13A12 (Cytochrome P450): implicated via orthology, IEA based on Tbxas1 (Rno)
- cyp-13A4 (Putative cytochrome P450 CYP13A4): implicated via orthology, IEA based on Tbxas1 (Rno)
- cyp-13A5 (Putative cytochrome P450 CYP13A5): implicated via orthology, IEA based on Tbxas1 (Rno)
- cki-2 (Cyclin-dependent kinase inhibitor domain-containing protein): marker via orthology, IEA based on Cdkn1b (Rno)
- wrt-1 (Warthog protein 1 N-product): marker via orthology, IEA based on SHH (Hsa)
- zmp-3 (Matrix metalloproteinase-C): marker via orthology, IEA based on Mmp9 (Rno)
- syg-2 (Nephrin;Synaptogenesis protein syg-2): marker via orthology, IEA based on Nphs1 (Rno)
- cyp-13A6 (Putative cytochrome P450 CYP13A6): implicated via orthology, IEA based on Tbxas1 (Rno)
- C15C8.4 (Alpha-2-macroglobulin RAP C-terminal domain-containing protein): implicated via orthology, IEA based on Lrpap1 (Rno)
- cyp-13A10 (Putative cytochrome P450 CYP13A10): implicated via orthology, IEA based on Tbxas1 (Rno)
- cyp-25A2 (Cytochrome P450): implicated via orthology, IEA based on Tbxas1 (Rno)
- cyp-13B1 (Putative cytochrome P450 cyp-13B1): implicated via orthology, IEA based on Tbxas1 (Rno)
- ost-1 (Kazal-like domain-containing protein;SPARC): marker via orthology, IEA based on Sparc (Rno)
- zmp-2 (Matrix metalloproteinase-B): marker via orthology, IEA based on Mmp9 (Rno)
- wrt-8 (Warthog protein 8 N-product): marker via orthology, IEA based on SHH (Hsa)
- abt-2 (ABC transporter domain-containing protein): marker via orthology, IEA based on Abca1 (Rno)
- nsy-1 (Mitogen-activated protein kinase kinase kinase nsy-1;mitogen-activated protein kinase kinase kinase): marker via orthology, IEA based on Map3k5 (Rno)
- cyp-13A11 (Cytochrome P450): implicated via orthology, IEA based on Tbxas1 (Rno)
- sto-3 (Stomatin-3): implicated via orthology, IEA based on Nphs2 (Rno)
- wrt-4 (Warthog protein 4 N-product): marker via orthology, IEA based on SHH (Hsa)

Disease: membranous glomerulonephritis
A type of glomerulonephritis that is characterized by the accumulation of immune deposits (COMPLEMENT MEMBRANE ATTACK COMPLEX) on the outer aspect of the GLOMERULAR BASEMENT MEMBRANE. It progresses from subepithelial dense deposits, to basement membrane reaction and eventual thickening of the basement membrane.
Identifier: DOID:10976
Synonyms: congenital membranous nephropathy due to fetomaternal anti-neutral endopeptidase alloimmunization; Extramembranous Glomerulopathy; Heymann Nephritis; idiopathic membranous glomerulonephritides; Idiopathic Membranous Glomerulonephritis; Idiopathic Membranous Nephropathy
Parent terms: is a glomerulonephritis; is a autoimmune disease
